# indoxyl

Organism: Homo sapiens
Source: Harmonizome dataset GeneRIF Biological Term Annotations
Set type: biological term
Association: gene-biological term associations from literature-supported statements describing functions of genes
Measurement: association by literature curation

Genes (13):
- LMNA (lamin A/C)
- NFE2L2 (NFE2 like bZIP transcription factor 2)
- NFKB1 (nuclear factor kappa B subunit 1)
- TP53 (tumor protein p53)
- NOX1 (NADPH oxidase 1)
- MAPK1 (mitogen-activated protein kinase 1)
- CCL2 (C-C motif chemokine ligand 2)
- KL (klotho)
- ICAM1 (intercellular adhesion molecule 1)
- SELE (selectin E)
- FGF23 (fibroblast growth factor 23)
- EPO (erythropoietin)
- AHR (aryl hydrocarbon receptor)
